Transcription factor: SNAI3 (snail family transcriptional repressor 3)
Species: Homo sapiens
Database: ChEA3 tissue library, innate immunity
Content: genes co-expressed with the factor in samples of this tissue

Co-expressed genes (300):
P2RY11, FAM78A, IER5L, RNF166, ABHD17A, PLA2G15, KREMEN2, ABI3, UBAC1, SSBP4, EEPD1, GPX1, CEBPA, SH3TC1, PWWP2B, TFEB, LYPLA2, TWF2, FAM20C, CAMKK1, RNPEPL1, SMAD6, LYL1, CXXC5, SH3GL1,
VEGFB, IFI30, PHETA1, RIN3, SHB, HPCAL1, PPM1M, ABHD12, AMDHD2, FAM151A, HAVCR2, RAB7B, TREML1, FNDC10, SLC66A1, UBL4A, DOK1, MAP1S, RASAL1, DOK2, TPBGL, CHST13, DNASE2, PLEKHO2, RENBP,
LRFN4, CAMK1, LAMTOR1, LMNA, BRI3, ZNF768, AGPAT2, TNFSF12, RPS19BP1, SLC10A3, ZFYVE19, KCNAB2, ITPK1, UBTD1, ATP6V0D1, SLC67A1-AS, STARD3, PDXK, CCDC106, HOMER3, ANXA11, SORBS3, SLC2A8, IFFO1, STK32C,
USF2, TPD52L2, PRADC1, KIAA2013, KIAA0930, UAP1L1, AP2S1, FHOD1, CARD19, SRA1, PPP1R37, SFXN3, RNH1, VAMP8, TREM2, BIN1, CALHM2, PRELID3A, PMPCA, TOLLIP, TYROBP, TM6SF1, PGP, TMEM51, MATK,
ZNF668, DUSP23, CTSA, PITHD1, EXOC3, ENG, RFNG, ST3GAL6, ABHD16B, GRN, C3orf62, SLC8B1, CMTM7, NAB2, TMEM37, ULK3, MTX1, SLC39A3, BAIAP2, RGS10, CEMP1, HPS1, TNFRSF12A, ARPC1B, BLVRB,
AC090505.5, RAB3IL1, HS1BP3, CLN6, TRIM47, SNAPC2, VPS18, VKORC1, LYSET, HCFC1R1, LZTS2, TSPAN15, VTI1B, RNF130, TLR12P, SCAMP2, SRRM3, ADORA3, STX10, CLN8, REEP4, HEXA, LAPTM5, TPRG1L, BBLN,
C8orf58, BTBD6, GGA1, HAGH, FABP5, GLMP, FUOM, CHKA, PRXL2B, HM13, RBM42, ANKH, NAGLU, GPAA1, CCDC107, DPP7, GABARAP, SLC7A8, TMC6, ADAT3, ACADS, DAGLB, FCGRT, ADAP2, GAS2L1,
ARL6IP4, TSPAN4, UNC5B, SLC61A1, RGS19, ZYX, ARF5, SMIM29, HS3ST1, ARPC4, PGAP6, TPST2, ZNF219, TLE3, TMEM150A, COMMD5, ARMC9, SERF2, PPP1CA, CLTA, CISD3, ATOSB, ARMC7, NDUFS7, CTDSP1,
HAGHL, SLC36A1, ZNF524, SPI1, FAT2, RP11-178C3.1, CTSD, DNASE1L1, TMEM129, PRSS36, PHLDA3, CD180, MBD4, ASPSCR1, KLHL26, TNFRSF14, SPNS1, SLC29A3, ECHS1, RABL6, FADD, B3GNT8, CD300A, DNAJC17, TMEM250,
COMMD9, ADCK5, TAFAZZIN, SLC38A7, REX1BD, GPR35, PPP1R7, DGCR6L, PGAP3, ST3GAL5, ARL2, BCAP31, GBA1, SLC26A11, CHCHD10, PI4K2A, JTB, KLF16, POLD4, TBC1D22A, TMED9, TRAPPC14, HCST, NOXA1, MRPL34,
CD63, SUMF1, ATP6V1F, SUMO3, NCF4, MIF4GD, ACP5, RXRA, SLC49A3, SH3BP1, SLC27A1, FXYD5, CD151, C1orf162, MBD3, TMUB1, KLHL22, TESK1, NUDT14, CMTM3, NTAN1, ZNF703, SH3BGRL3, MELTF, MEF2A,
RPSAP22, CTDNEP1, RCBTB2, ATP6V0A1, C14orf119, SHARPIN, SGSH, FAM156B, APMAP, NPC2, ADCK2, LMTK1, MYLK2, CFL1, HCN2, AIF1, NPEPL1, RALY, CATSPER1, ARRB2, RNASEK, CH507-9B2.3, ZGLP1, RNASET2, CLEC3B
